# YPEL5

Organism: Homo sapiens
Source: miEAA, NPInter mature

microRNAs (40):
- hsa-miR-129-2-3p
- hsa-miR-1301-3p
- hsa-miR-1302
- hsa-miR-155-3p
- hsa-miR-194-3p
- hsa-miR-197-3p
- hsa-miR-19b-1-5p
- hsa-miR-21-3p
- hsa-miR-2117
- hsa-miR-23a-3p
- hsa-miR-23b-3p
- hsa-miR-299-3p
- hsa-miR-3143
- hsa-miR-324-3p
- hsa-miR-329-3p
- hsa-miR-33a-3p
- hsa-miR-33b-3p
- hsa-miR-362-3p
- hsa-miR-376a-3p
- hsa-miR-376b-3p
- hsa-miR-4299
- hsa-miR-4328
- hsa-miR-489-3p
- hsa-miR-497-3p
- hsa-miR-501-3p
- hsa-miR-513b-5p
- hsa-miR-515-3p
- hsa-miR-519e-3p
- hsa-miR-542-3p
- hsa-miR-548d-3p
- hsa-miR-548q
- hsa-miR-548x-3p
- hsa-miR-603
- hsa-miR-618
- hsa-miR-625-3p
- hsa-miR-649
- hsa-miR-668-3p
- hsa-miR-708-3p
- hsa-miR-760
- hsa-miR-888-3p
